Curated gene-disease associations, DisGeNET
Organism: Homo sapiens
Each line gives the genes, then the name.

NUP160 -> NEPHROTIC SYNDROME, TYPE 19
PLCE1, NPHS1 -> NEPHROTIC SYNDROME, TYPE 3
WT1 -> NEPHROTIC SYNDROME, TYPE 4
LAMB2 -> NEPHROTIC SYNDROME, TYPE 5, WITH OR WITHOUT OCULAR ABNORMALITIES
PTPRO -> NEPHROTIC SYNDROME, TYPE 6
DGKE -> NEPHROTIC SYNDROME, TYPE 7
ARHGDIA -> NEPHROTIC SYNDROME, TYPE 8
COQ8B -> NEPHROTIC SYNDROME, TYPE 9
PHGDH, PSPH, PSAT1 -> NEU-LAXOVA SYNDROME 1
PSAT1 -> NEU-LAXOVA SYNDROME 2
PHOX2B -> NEUROBLASTOMA, SUSCEPTIBILITY TO, 2
ALK -> NEUROBLASTOMA, SUSCEPTIBILITY TO, 3
NRAS -> NEUROCUTANEOUS MELANOSIS, SOMATIC
SQSTM1 -> NEURODEGENERATION WITH ATAXIA, DYSTONIA, AND GAZE PALSY, CHILDHOOD-ONSET
PLA2G6 -> NEURODEGENERATION WITH BRAIN IRON ACCUMULATION 2 (disorder)
C19orf12 -> NEURODEGENERATION WITH BRAIN IRON ACCUMULATION 4
WDR45 -> NEURODEGENERATION WITH BRAIN IRON ACCUMULATION 5
COASY -> NEURODEGENERATION WITH BRAIN IRON ACCUMULATION 6
REPS1 -> NEURODEGENERATION WITH BRAIN IRON ACCUMULATION 7
CRAT -> NEURODEGENERATION WITH BRAIN IRON ACCUMULATION 8
ADPRS -> NEURODEGENERATION, CHILDHOOD-ONSET, STRESS-INDUCED, WITH VARIABLE ATAXIA AND SEIZURES
UBTF -> NEURODEGENERATION, CHILDHOOD-ONSET, WITH BRAIN ATROPHY
AGTPBP1 -> NEURODEGENERATION, CHILDHOOD-ONSET, WITH CEREBELLAR ATROPHY
RAB11B -> NEURODEVELOPMENTAL DISORDER WITH ATAXIC GAIT, ABSENT SPEECH, AND DECREASED CORTICAL WHITE MATTER
BRAT1 -> NEURODEVELOPMENTAL DISORDER WITH CEREBELLAR ATROPHY AND WITH OR WITHOUT SEIZURES
BPTF -> NEURODEVELOPMENTAL DISORDER WITH DYSMORPHIC FACIES AND DISTAL LIMB ANOMALIES
LNPK -> NEURODEVELOPMENTAL DISORDER WITH EPILEPSY AND HYPOPLASIA OF THE CORPUS CALLOSUM
NACC1 -> NEURODEVELOPMENTAL DISORDER WITH EPILEPSY, CATARACTS, FEEDING DIFFICULTIES, AND DELAYED BRAIN MYELINATION
SPTBN4 -> NEURODEVELOPMENTAL DISORDER WITH HYPOTONIA, NEUROPATHY, AND DEAFNESS
HECW2 -> NEURODEVELOPMENTAL DISORDER WITH HYPOTONIA, SEIZURES, AND ABSENT LANGUAGE
DOCK3 -> NEURODEVELOPMENTAL DISORDER WITH IMPAIRED INTELLECTUAL DEVELOPMENT, HYPOTONIA, AND ATAXIA
GNAO1 -> NEURODEVELOPMENTAL DISORDER WITH INVOLUNTARY MOVEMENTS
SARS1 -> NEURODEVELOPMENTAL DISORDER WITH MICROCEPHALY, ATAXIA, AND SEIZURES
GEMIN4 -> NEURODEVELOPMENTAL DISORDER WITH MICROCEPHALY, CATARACTS, AND RENAL ABNORMALITIES
TRAPPC6B -> NEURODEVELOPMENTAL DISORDER WITH MICROCEPHALY, EPILEPSY, AND BRAIN ATROPHY
PRUNE1 -> NEURODEVELOPMENTAL DISORDER WITH MICROCEPHALY, HYPOTONIA, AND VARIABLE BRAIN ANOMALIES
VARS1 -> NEURODEVELOPMENTAL DISORDER WITH MICROCEPHALY, SEIZURES, AND CORTICAL ATROPHY
ARHGEF2 -> NEURODEVELOPMENTAL DISORDER WITH MIDBRAIN AND HINDBRAIN MALFORMATIONS
ZSWIM6 -> NEURODEVELOPMENTAL DISORDER WITH MOVEMENT ABNORMALITIES, ABNORMAL GAIT, AND AUTISTIC FEATURES
RERE -> NEURODEVELOPMENTAL DISORDER WITH OR WITHOUT ANOMALIES OF THE BRAIN, EYE, OR HEART
